Organism: Mus musculus (genes given as human orthologs)
Source: Harmonizome dataset Allen Brain Atlas Adult Mouse Brain Tissue Gene Expression Profiles
Set type: tissue
Association: gene-tissue associations by differential expression of gene across tissues
Measurement: gene expression by in situ hybridization

High expression (191):
MPL DMBX1 FAM89A SRL ZSCAN5B ZNF726 TTPA TLCD2 UTS2R CXCL2 SLX4IP TBC1D32 SRPK3 ASCC3 SARS2 DDX4 DZIP3 WRN JADE3 SLCO4C1 ZBTB11 DNAI2 TRAF4 TUBAL3 CLDN7
PAWR RNASE1 TRPM1 GPR183 FLT3LG SPIN4 ARRDC5 EXD1 CGAS CDC7 PI15 MAP3K13 QRFPR CYSLTR2 TMEM154 CD83 RUMY1 TINF2 GRPEL2 NEUROG1 GPT2 PAQR5 MED1 NEUROD4 MMP27
TCERG1 PIGL SPINK1 GPATCH2 AP1S2 CCL1 PLSCR5 CFAP20DC TAB1 MSC ADRA2B GKN2 RAB34 MYLK4 CCDC17 SMIM3 GTPBP8 ANGPTL4 HYCC2 WDR73 SCGB3A2 PCDHB11 POFUT1 PSD4 SLC26A5
BNC2 CFI LRR1 CTPS1 CLEC6A TTN UQCC6 DSG4 NEK3 PPARA GPR20 MAP7D3 PRSS41 TRIM21 PCDHGA2 SNX30 FFAR3 APOC4 FAAP24 NBAS PCDHB16 PPP3R2 PTH VAMP4 RTKN2
ZNF175 LRRC43 DNAI1 SSMEM1 CBFB DDX28 NPAS1 MARCHF11 MINPP1 SNX13 OR10Q1 TXNDC8 EPHX3 NFKBIB RIPK2 CAPRIN2 CFAP107 PPIE NR2F2 RIBC1 FCRL1 EPHB1 BCL10 CCDC27 CUBN
PPP2R3A ATR VWA5B2 TRMT13 HAS2 ADAM17 MRGBP SPMIP5 CSTF2 PRSS21 MBNL1 SPTLC3 AIRIM EPHA8 NAGLU IFNA4 IGBP1 UCHL3 EBAG9 DOC2A MTF2 ANXA10 MASTL RCE1 RTEL1
CXCL6 UGT2A2 SLC2A2 IL33 OPALIN SCG5 HJURP LMLN LYPD6B WEE1 UBE2E1 SLCO1B3 CACHD1 ERGIC2 PLA2G12A GABPB1 MYO15A PHYKPL FAM227B PSMB9 FYTTD1 TECR DNAAF2 ACP7 OR51D1
PLCXD3 UPF3B DGCR2 SEMA4D SYS1 ONECUT1 EFHC1 ANGPTL3 TRAPPC12 ADGRF3 TMEM177 AGO3 GPR87 STAG3 GXYLT1 CLN6

Low expression (185):
LCLAT1 RPA3 DAZ2 HTR3A EGFL6 IL18 FABP6 BCL7C ZNF608 AMACR SULT1C2 SIM1 SYNGR4 MAGT1 HBP1 AMPD1 MRPL57 LVRN LIPG RSPO2 MTR ZBTB44 GINS3 CNTD1 DPYD
FARS2 IL12RB2 PRKAB1 TRPC6 KRT24 SARDH SLC45A2 CAMK1G DNASE2 NSMCE1 MYH3 ERMAP SLC3A2 HARS2 CABP2 LYPD8 SCML4 ADAMTS7 GATA6 UCP2 MOB1B GCAT EXO5 CFLAR CARM1
BCL2L10 STK4 CNTF IGFBP1 FGFBP3 RBM44 IZUMO1 TSPAN31 LRRC71 GGT1 C19orf25 APOF RPL7L1 C8orf74 RNF2 KCTD21 CRIPTO VCL METTL22 FEZF1 LARP1 KLF11 MORC4 ZNF362 INSRR
TRIB1 TNS4 CINP SERP1 PPFIA2 GDF9 HTR5A ADORA2A DTNA CIAO3 AP4M1 TRPV2 XPA CHRNG USP46 GJA8 TAF6L CRISPLD1 BUB1 SLC6A19 LLPH RFTN2 FNDC3B RBP3 ABHD2
SLC51B TXNDC2 YIPF7 AAR2 QRICH1 TNFRSF11B H2AZ2 ZSWIM3 TMEM114 FAM90A1 ZBTB22 OAS2 NRAS ZRANB3 CCDC38 PHF21B TDRD3 CLCA1 PROC ACVR1C OR2T6 RBM4B CYP3A7 QRFP ARG1
KATNBL1 SEC16B FBXO6 ADI1 TMEM9B C9orf43 NR2C2AP PRMT6 PSMD8 VRK2 CEP57L1 ZNF148 STK3 ARHGAP25 CST9L MATN2 FKTN RBP4 NFU1 KRT32 TIAM2 MTHFD1L PLSCR1 ABHD5 NCK1
TRIB3 RNF20 ACTN4 AVPR2 RFC1 EIF4ENIF1 ETFBKMT GPHB5 BLVRB PRND ACOT9 ZNF496 ECHDC2 RNF7 E2F8 POLI GNA14 SHISA2 TMEM185B LTF APLF FASLG KNG1 TOR1A SEC31B
KDF1 CRP FBXW9 MSTN CCHCR1 DERA SLC35F4 KLHDC8B MMS22L TIPE1

Gene list: periventricular stratum of m1AL
